Organism: Drosophila melanogaster
Source: FlyEnrichr library GO Molecular Function 2018
Set type: genes annotated to a Gene Ontology molecular function

Genes (28):
- CG17544 (uncharacterized protein)
- AOX2 (Aldehyde oxidase 2)
- cry (cryptochrome)
- AOX3 (Aldehyde oxidase 3)
- CG4586 (uncharacterized protein)
- CG4610 (uncharacterized protein)
- slgA (sluggish A)
- Agps (Alkylglycerone phosphate synthase)
- ACOX1 (acyl-CoA oxidase 1)
- Nos (Nitric oxide synthase)
- Cpr (Cytochrome P450 reductase)
- Acox3 (Acyl-CoA oxidase 3)
- CG5946 (uncharacterized protein)
- CG11257 (uncharacterized protein)
- Acox57D-p (acyl-Coenzyme A oxidase at 57D proximal)
- Mical (Molecule interacting with CasL)
- Su(var)3-3 (Suppressor of variegation 3-3)
- ry (rosy)
- AOX4 (Aldehyde oxidase 4)
- AOX1 (Aldehyde oxidase 1)
- CG13667 (uncharacterized protein)
- Alr (Augmenter of liver regeneration)
- Sqor (Sulfide quinone oxidoreductase)
- wal (walrus)
- Acox57D-d (acyl-Coenzyme A oxidase at 57D distal)
- cn (cinnabar)
- CG7560 (uncharacterized protein)
- D2hgdh (D-2-hydroxyglutaric acid dehydrogenase)

Gene list: flavin adenine dinucleotide binding (GO:0050660)
